Organism: Homo sapiens
Source: miEAA, miRTarBase mature

microRNAs (1):
- hsa-miR-221-3p

microRNA set: CAMKK1
